Gene list: positive regulation of nervous system development (GO:0051962)
Species: Caenorhabditis elegans
Database: WormEnrichr library GO Biological Process AutoRIF Predicted zscore
Set type: genes predicted for the term from their co-expression with genes already linked to it

Genes (200):
che-3, acy-1, unc-53, zfp-1, M03C11.1, cfi-1, gbb-1, sma-9, dop-5, fmil-1, rgs-6, madd-4, rpy-1, ptl-1, gogo-1, exp-2, olrn-1, jac-1, abts-3, ZK287.1, nhr-3, snt-4, hlh-30, inx-1, F10E7.9,
zag-1, mpz-1, K05F1.6, lin-59, R05G6.10, ckr-2, pde-1, egl-10, F28E10.1, W06H8.6, F54E4.3, ddr-2, T12A7.2, nep-21, jph-1, dlk-1, madd-2, ttx-1, T13H5.1, plx-2, cutl-26, ptp-3, lin-17, F21D12.3, frm-7,
DH11.5, unc-10, unc-36, ilcr-1, egl-2, camt-1, marc-5, ida-1, unc-44, shn-1, pef-1, dyn-1, rig-1, hda-4, lgc-39, toe-4, clip-1, C14A11.2, rig-3, egl-8, ctbp-1, twk-2, Y54G2A.26, syd-1, ncam-1,
dip-2, unc-103, unc-7, spc-1, mec-1, syg-1, F25F8.1, slo-1, mfsd-6, nep-11, plc-1, ZC581.9, lin-14, bug-1, che-12, nlr-1, trk-1, F26F12.3, F54C8.6, nrx-1, gpcp-1, hif-1, nep-26, cdka-1, seb-3,
unc-73, daf-19, rbf-1, dyc-1, Y43F8C.3, cmk-1, tbc-16, lev-10, nca-2, ptp-1, sad-1, gpa-7, sipa-1, frm-3, K09F5.6, dep-1, unc-14, nhr-1, H10E21.5, unc-79, pdfr-1, dgk-5, F32B5.7, jnk-1, Y97E10AR.1,
vab-15, unc-51, ZK265.7, trp-2, B0198.3, unc-43, dmsr-1, zoo-1, K02A6.3, kin-29, unc-1, Y47A7.2, feh-1, gpb-1, pitp-1, unc-80, unc-70, unc-13, tpa-1, unc-16, T28D6.4, ephx-1, scd-1, tag-180, cdk-14,
gar-2, bam-2, unc-2, rpm-1, frm-8, H11E01.3, gfrl-1, mapk-15, lad-2, Y39G10AR.11, Y64G10A.7, unc-18, ccb-1, ddr-1, jip-1, zfh-2, cdh-1, ldb-1, unc-104, tub-2, egl-19, par-1, cpna-5, pde-4, atgp-1,
Y73F8A.5, C35E7.4, fln-2, sol-1, W03G11.4, qui-1, daf-5, unc-41, vab-3, aex-3, max-1, arcp-1, lrch-1, kcnl-1, dgk-1, kin-1, H01G02.3, exc-7, tax-6, egl-30, cest-19, miz-1, unc-9, sup-37, C29H12.6
